# substrate-dependent cell migration

Organism: Gallus gallus
Source: Gene Ontology annotations
Aspect: biological process
Evidence codes: IEA electronic annotation; IMP mutant phenotype

The orderly movement of a cell from one site to another along a substrate such as the extracellular matrix; the migrating cell forms a protrusion that attaches to the substrate.

Genes annotated directly (1):
- FN1 (fibronectin 1): involved in, IMP PMID:6833366

Genes annotated directly: involved in, IEA (4):
ANKS1A, EPHA8, ITGA11, ITGA2

Further genes annotated to more specific terms (6):
NTN1 ITGB1BP1 PTPRC SLIT2 P2RY12 ROBO1

Identifier: GO:0006929
Synonyms: substrate-bound cell migration
Parent terms: is a cell migration
Child terms with annotated genes: substrate-dependent cell migration, cell extension (2); negative regulation of cell adhesion involved in substrate-bound cell migration (2); substrate-dependent cerebral cortex tangential migration (2)
